signal sequence binding (GO:0005048)
Caenorhabditis elegans, WormEnrichr library GO Molecular Function AutoRIF

Set type: genes linked to the term through PubMed papers that mention both

Genes (126):
- pat-4 (Integrin-linked protein kinase homolog pat-4)
- rin-1 (Protein kinase domain-containing protein;Protein sprint;Rab-GAP TBC domain-containing protein;SH2 domain-containing protein;TLDc domain-containing protein;VPS9 domain-containing protein)
- axl-1 (Axin-like protein 1)
- nhr-49 (NR LBD domain-containing protein;Nuclear hormone receptor family member nhr-49)
- kgb-1 (GLH-binding kinase 1)
- let-268 (Procollagen-lysine,2-oxoglutarate 5-dioxygenase)
- ced-8 (Cell death abnormality protein 8)
- nhr-80 (Nuclear hormone receptor family member nhr-80)
- figl-1 (AAA domain-containing protein;Fidgetin-like protein 1;Spastin/Vps4 C-terminal domain-containing protein)
- ced-10 (Ras-related protein ced-10)
- lit-1 (Serine/threonine kinase NLK)
- gld-1 (Female germline-specific tumor suppressor gld-1)
- fem-1 (Sex-determining protein fem-1)
- vang-1 (Vang-like protein)
- tra-3 (Calpain-5)
- gpa-11 (Guanine nucleotide-binding protein alpha-11 subunit)
- hbl-1 (C2H2-type domain-containing protein;Hunchback-like protein)
- exc-6 (Excretory canal abnormal protein 6)
- unc-115 (Actin-binding lim zn-finger protein limatin involved in axon guidance)
- mig-18 (Abnormal cell migration protein 18)
- rpm-1 (E3 ubiquitin-protein ligase rpm-1)
- pal-1 (Homeobox protein pal-1)
- cnb-1 (EF-hand domain-containing protein;Protein phosphatase 2B regulatory subunit cnb-1)
- asp-3 (Aspartic protease 3)
- unc-97 (LIM domain-containing protein unc-97)
- unc-52 (Basement membrane proteoglycan;Basement membrane-specific heparan sulfate proteoglycan core protein;Ig-like domain-containing protein)
- ergo-1 (Piwi domain-containing protein;Piwi-like protein ergo-1)
- par-4 (Serine/threonine-protein kinase par-4)
- try-1 (Peptidase S1 domain-containing protein)
- lin-13 (Zinc finger protein lin-13)
- tcer-1 (Transcription elongation regulator 1;WW domain-containing protein)
- exc-5 (DH domain-containing protein)
- rab-5 (small monomeric GTPase)
- cul-4 (Cullin-4)
- unc-116 (Kinesin heavy chain)
- irk-1 (Inward rectifier potassium channel irk-1)
- mex-5 (Zinc finger protein mex-5)
- sli-1 (E3 ubiquitin-protein ligase CBL)
- cam-1 (Tyrosine-protein kinase receptor cam-1)
- kvs-4 (BTB domain-containing protein;putative voltage-gated potassium channel subunit kvs-4)
- wrm-1 (Armadillo repeat-containing protein wrm-1)
- sao-1 (GYF domain-containing protein;Suppressor of aph-1)
- unc-101 (AP-1 complex subunit mu-1-I;MHD domain-containing protein)
- mex-3 (Growth-regulating factor;K Homology domain-containing protein)
- atf-6 (Transcription factor atf-6 homolog)
- cki-1 (Cyclin-dependent kinase inhibitor 1)
- C25G6.3 (AMP-dependent synthetase/ligase domain-containing protein)
- ifg-1 (MIF4G domain-containing protein)
- mek-1 (Dual specificity mitogen-activated protein kinase kinase mek-1)
- qua-1 (Protein qua-1)
- lin-3 (EGF-like domain-containing protein;Protein lin-3)
- lin-41 (Protein lin-41)
- hsp-90 (Heat shock protein 90)
- hpl-2 (Chromobox protein homolog hpl-2)
- mpk-1 (Mitogen-activated protein kinase mpk-1)
- mlk-1 (Mitogen-activated protein kinase kinase kinase mlk-1)
- glp-1 (glp-1/Notch intracellular domain)
- spn-4 (RRM domain-containing protein)
- ztf-8 (C2H2-type domain-containing protein)
- ace-1 (Acetylcholinesterase 1)
- egl-6 (G-protein coupled receptors family 1 profile domain-containing protein)
- faah-1 (Fatty acid amide hydrolase 1)
- cpg-2 (Chondroitin proteoglycan-2)
- F15E6.3 (Glycine-rich cell wall structural protein)
- daf-12 (Nuclear hormone receptor HR3;Nuclear hormone receptor family member daf-12)
- F46C5.9 (WD_REPEATS_REGION domain-containing protein)
- lin-45 (Raf homolog serine/threonine-protein kinase)
- ocr-2 (Ion transport domain-containing protein)
- atm-1 (Serine/threonine-protein kinase ATM)
- let-23 (Receptor tyrosine-protein kinase let-23;receptor protein-tyrosine kinase)
- prde-1 (piRNA biogenesis factor prde-1)
- ftt-2 (14-3-3 domain-containing protein;14-3-3-like protein 2)
- rbg-3 (Rab-GAP TBC domain-containing protein)
- chw-1 (CHp/Wrch Rho-like protein homolog)
- lec-5 (Galectin)
- gbas-1 (G-protein alpha subunit activating protein gbas-1)
- cdc-42 (Cell division control protein 42 homolog)
- goa-1 (Guanine nucleotide-binding protein G(o) subunit alpha)
- flp-18 (SVPGVLRF-amide 3)
- ace-2 (Carboxylic ester hydrolase)
- let-418 (Protein let-418)
- cbs-2 (Putative cystathionine beta-synthase cbs-2)
- cgh-1 (ATP-dependent RNA helicase cgh-1)
- kri-1 (FERM domain-containing protein)
- lin-23 (F-box domain-containing protein;F-box/WD repeat-containing protein lin-23)
- hgrs-1 (Hepatocyte growth factor-regulated tyrosine kinase substrate)
- henn-1 (Small RNA 2'-O-methyltransferase)
- npr-4 (G-protein coupled receptors family 1 profile domain-containing protein)
- eor-1 (C2H2-type domain-containing protein;Zinc finger protein)
- cyk-1 (WAPL domain-containing protein)
- inft-2 (FH2 domain-containing protein)
- lig-4 (DNA ligase IV)
- sfa-1 (Branchpoint-bridging protein)
- nhr-66 (Nuclear hormone receptor family member nhr-66)
- snpc-4 (snRNA-activating protein complex subunit 4 homolog)
- apl-1 (Amyloid-beta-like protein)
- skpt-1 (F-box domain-containing protein)
- smo-1 (Small ubiquitin-related modifier)
- let-99 (Protein let-99)
- epg-9 (Autophagy-related protein 101)
- ced-9 (Apoptosis regulator ced-9)
- let-2 (Collagen alpha-2(IV) chain)
- lin-28 (Protein lin-28)
- mig-17 (Metalloprotease mig-17)
- lbp-8 (Fatty acid-binding protein homolog 8)
- daf-16 (Forkhead box protein O)
- kin-10 (Casein kinase II subunit beta)
- wts-1 (Serine/threonine-protein kinase WARTS homolog)
- lin-17 (Frizzled-4)
- unc-50 (Protein unc-50)
- unc-73 (CRAL-TRIO domain-containing protein;DH domain-containing protein;Rho guanine nucleotide exchange factor 26;Triple functional domain protein)
- yap-1 (Yes-associated protein homolog 1)
- dop-3 (Dopamine receptor 3)
- fsn-1 (F-box/SPRY domain-containing protein 1)
- acn-1 (Inactive angiotensin-converting enzyme-related protein)
- nhr-25 (Nuclear hormone receptor family member nhr-25)
- fbl-1 (Fibulin-1)
- ina-1 (Integrin alpha ina-1)
- egl-30 (Guanine nucleotide-binding protein subunit alpha)
- lin-18 (Inactive tyrosine-protein kinase RYK)
- lag-1 (Suppressor of hairless protein homolog)
- nhr-13 (Nuclear hormone receptor family member nhr-13)
- lgg-1 (Protein lgg-1)
- glo-4 (X-linked retinitis pigmentosa GTPase regulator homolog)
- lin-35 (Retinoblastoma-like protein homolog lin-35)
- gpb-1 (Guanine nucleotide-binding protein subunit beta-1;WD_REPEATS_REGION domain-containing protein)
